# endostyle

Organism: Homo sapiens
Source: Harmonizome dataset TISSUES Text-mining Tissue Protein Expression Evidence Scores
Set type: tissue
Association: protein-tissue associations from automated text-mining of biomedical literature
Measurement: association by text-mining

An endostyle is a longitudinal ciliated groove on the ventral wall of the pharynx which produces mucus to gather food particles. It is found in urochordates and cephalochordates, and in the larvae of lampreys. It aids in transporting food to the esophagus. The endostyle in larval lampreys (ammocetes) metamorphoses into the thyroid gland in adults, and is regarded as being homologous to the thyroid gland in vertebrates. (BRENDA Tissue and Enzyme Source Ontology, BTO_0003173)

Genes (29):
- FOXQ1 (forkhead box Q1)
- TRIP11 (thyroid hormone receptor interactor 11)
- GPHRB (golgi pH regulator B)
- GPHRA (golgi pH regulator A)
- NKX2-1 (NK2 homeobox 1)
- FOXE1 (forkhead box E1)
- TG (thyroglobulin)
- PAX2 (paired box 2)
- GNRHR2 (gonadotropin releasing hormone receptor 2 (pseudogene))
- TPO (thyroid peroxidase)
- NOX5 (NADPH oxidase 5)
- GAMT (guanidinoacetate N-methyltransferase)
- GATM (glycine amidinotransferase)
- PITX1 (paired like homeodomain 1)
- STC1 (stanniocalcin 1)
- PITX2 (paired like homeodomain 2)
- MNX1 (motor neuron and pancreas homeobox 1)
- PAX8 (paired box 8)
- HNF1B (HNF1 homeobox B)
- CDSN (corneodesmosin)
- CYBA (cytochrome b-245 alpha chain)
- LHCGR (luteinizing hormone/choriogonadotropin receptor)
- GNRHR (gonadotropin releasing hormone receptor)
- NOX4 (NADPH oxidase 4)
- TSHR (thyroid stimulating hormone receptor)
- FSHR (follicle stimulating hormone receptor)
- DECR1 (2,4-dienoyl-CoA reductase 1)
- ACAN (aggrecan)
- G6PD (glucose-6-phosphate dehydrogenase)
